# Chromosome Aberrations

Organism: Homo sapiens
Source: miEAA, miRWalk Diseases mature

microRNAs (9):
hsa-miR-143-3p, hsa-miR-151a-5p, hsa-miR-15a-5p, hsa-miR-16-5p, hsa-miR-23a-3p, hsa-miR-34a-5p, hsa-miR-34b-3p, hsa-miR-34c-5p, hsa-miR-562
